# WAY-324413

Organism: Homo sapiens
Source: Probes & Drugs

Targets (7):
- MAPT (microtubule associated protein tau): biochemical pActivity 4.7
- NPC1 (NPC intracellular cholesterol transporter 1): biochemical pActivity 5.45
- PHKA2 (phosphorylase kinase regulatory subunit alpha 2): biochemical pActivity 4.9
- RAB9A (RAB9A, member RAS oncogene family): biochemical pActivity 5.6
- RORC (RAR related orphan receptor C): biochemical pActivity 4.45
- SKN-1: biochemical pActivity 5.06
- SMN1 (survival of motor neuron 1, telomeric): biochemical pActivity 4.75
